proteasome regulatory particle, lid subcomplex
Candida dubliniensis CD36, Gene Ontology annotations

The subcomplex of the proteasome regulatory particle that forms the peripheral lid, which is added on top of the base subcomplex.

Identifier: GO:0008541
Parent terms: is a protein-containing complex; part of proteasome regulatory particle
Aspect: cellular component
Evidence codes: IEA electronic annotation

Genes annotated directly (1):
- RPN10 (proteasome regulatory particle base subunit): part of, IEA
